Organism: Mus musculus
Source: miEAA, GO Annotations indirect mature

microRNAs (24):
- mmu-miR-17-5p
- mmu-miR-1192
- mmu-miR-181a-5p
- mmu-miR-665-3p
- mmu-miR-5135
- mmu-miR-10b-5p
- mmu-miR-674-5p
- mmu-miR-5119
- mmu-miR-3072-3p
- mmu-miR-139-5p
- mmu-miR-339-5p
- mmu-miR-205-5p
- mmu-miR-3473d
- mmu-miR-495-3p
- mmu-miR-3082-5p
- mmu-miR-24-3p
- mmu-miR-652-3p
- mmu-miR-343
- mmu-miR-582-5p
- mmu-miR-712-5p
- mmu-miR-706
- mmu-miR-10a-5p
- mmu-miR-93-5p
- mmu-miR-384-3p

microRNA set: negative regulation of hydrogen peroxide-induced cell death (GO:1903206)
